Organism: Drosophila melanogaster
Source: Gene Ontology annotations
Aspect: biological process
Evidence codes: IMP mutant phenotype

Genes annotated directly (6):
- Cam (Calmodulin): involved in, IMP PMID:9159171
- Rh7 (Rhodopsin 7): involved in, IMP PMID:28489826
- rdgB (retinal degeneration B): involved in, IMP PMID:9334340
- rdgA (retinal degeneration A): involved in, IMP PMID:10798401
- Cds (CDP-diacylglycerol synthase): involved in, IMP PMID:8570597
- Gycalpha99B (Guanylyl cyclase alpha-subunit at 99B): involved in, IMP PMID:11567060

Further genes annotated to more specific terms (6):
Gbeta76C trp Galphaq norpA stops ninaE

GO term: G protein-coupled opsin signaling pathway
A G protein-coupled receptor signaling pathway that starts with an opsin being activated by a photon, and ending with the light signal being trasmitted through the synapses. The signal can be transmitted via different Galpha subunits types: Go, Gs, Gq, and Gt.
Identifier: GO:0016056
Synonyms: G protein-mediated opsin signaling pathway; rhodopsin mediated phototransduction; rhodopsin mediated signalling pathway; rhodopsin signaling
Parent terms: is a G protein-coupled receptor signaling pathway; is a phototransduction; is a cellular response to light stimulus; part of phototransduction, visible light
Child terms with annotated genes: phospholipase C-activating opsin-mediated signaling pathway (6)
